# photoreceptor cell R3 stalk

Organism: Drosophila melanogaster
Source: Alliance of Genome Resources curated wild-type expression

Any eye photoreceptor cell stalk (FBbt:00005883) that is part of some photoreceptor cell R3 (FBbt:00004217).

Genes expressed here (1):
- crb (crumbs): (adult stage, immunohistochemistry) PMID:14724125

Identifier: FBbt:00005886
Parent terms: is a eye photoreceptor cell stalk; part of photoreceptor cell R3
